Compounds and their targets, Probes & Drugs
Organism: Homo sapiens

PD242388: GPR139 (biochemical pActivity 6.02; cellular pActivity 7.4)
PD242501: GPR139 (biochemical pActivity 6.17; cellular pActivity 7.75)
PD242029: GPR139 (biochemical pActivity 6.64; cellular pActivity 7.57)
PD242349: GPR139 (biochemical pActivity 6.83; cellular pActivity 7.43)
PD241981: GPR139 (cellular pActivity 7.66)
PD242252: GPR139 (cellular pActivity 8.5)
PD242721: GPR139 (cellular pActivity 9.0)
BI-1046: GPR142 (cellular pActivity 10.3)
PD243245: GPR142 (cellular pActivity 9.07)
PD243419: GPR142 (cellular pActivity 9.4)
PD243225: GPR142 (cellular pActivity 9.68)
GPR15L: GPR15 (agonist; biochemical pActivity 5.85); MRGPRX1 (agonist; biochemical pActivity 4.74); MRGPRX2 (agonist; biochemical pActivity 5.72)
GPR15L (71-81): GPR15 (agonist; biochemical pActivity 6.84)
ASN04421891: GPR17 (agonist; biochemical pActivity 8.44)
ASN04450772: GPR17 (agonist; biochemical pActivity 8.93); RORC (biochemical pActivity 4.65)
ASN06917370: GPR17 (agonist; biochemical pActivity 9.57)
ASN04885796: GPR17 (agonist; biochemical pActivity 9.96)
ASN02563583: GPR17 (agonist; biochemical pActivity 9.96)
PD244103: GPR17 (antagonist; biochemical pActivity 6.52)
PD085777: GPR174 (cellular pActivity 5.75); P2RY10 (cellular pActivity 6.03); GPR34 (cellular pActivity 6.08)
O-1602: GPR18 (agonist; biochemical pActivity 7.19); GPR55 (agonist; biochemical pActivity 8.37; cellular pActivity 8.7)
PSB-KK1445: GPR18 (agonist; biochemical pActivity 7.34; cellular pActivity 7.27)
NIBR51: GPR183 (agonist; biochemical pActivity 5.65)
PD046603: GPR183 (agonist; biochemical pActivity 7.09; cellular pActivity 6.98); RORA (cellular pActivity 7.92); RORC (cellular pActivity 8.0)
PD047957: GPR183 (agonist; biochemical pActivity 7.29)
PD049684: GPR183 (agonist; biochemical pActivity 8.68); NPC1L1 (cellular pActivity 5.72)
PD019181: GPR183 (agonist; biochemical pActivity 8.86); OSBP2 (biochemical pActivity 7.04); OSBP (biochemical pActivity 7.11)
PD048324: GPR183 (agonist; biochemical pActivity 8.89)
PD231850: GPR183 (biochemical pActivity 6.2)
PD218316: GPR183 (biochemical pActivity 7.08; cellular pActivity 7.08)
SAE-14: GPR183 (biochemical pActivity 7.54)
ML401: GPR183 (biochemical pActivity 8.6)
PD183072: GPR183 (biochemical pActivity 8.89)
LNS-8801: GPR183 (cellular pActivity 5.6); GPER1 (agonist; biochemical pActivity 8.0; cellular pActivity 8.06)
GSK-1292263: GPR183 (cellular pActivity 5.6); GPR119 (agonist, modulator; biochemical pActivity 8.16; cellular pActivity 6.6; drug target)
PD242376: GPR183 (cellular pActivity 7.55)
GSK682753A: GPR183 (inverse agonist; biochemical pActivity 7.93)
PT-91: GPR27 (agonist; biochemical pActivity 6.15; cellular pActivity 5.9); AVPR2 (cellular pActivity 5.7)
CID-5157334: GPR27 (agonist; biochemical pActivity 6.34; cellular pActivity 6.04); AVPR2 (cellular pActivity 5.76)
compound 1a [PMID: 27184081]: GPR27 (inverse agonist; biochemical pActivity 5.0)
